Organism: Homo sapiens
Source: Harmonizome dataset GO Biological Process Annotations 2023
Set type: biological process
Association: gene-biological process associations from curated gene annotations
Measurement: association by literature curation

Genes (15):
ACVR1 AMH AMHR2 BMP10 BMP2 GDF2 GDF6 GDF7 SMAD7 TGFB1 TGFB2 TGFBR1 TGFBR2 TGFBR3 USP15

Set: pathway-restricted SMAD protein phosphorylation
The process of introducing a phosphate group on to a pathway restricted SMAD protein. A pathway restricted SMAD protein is an effector protein that acts directly downstream of the transforming growth factor family receptor. (Gene Ontology, GO_0060389)
Link: http://amigo.geneontology.org/amigo/term/GO_0060389
